Organism: Dictyostelium discoideum
Source: Gene Ontology annotations
Aspect: biological process
Evidence codes: IBA biological aspect of ancestor

Genes annotated directly: involved in, IBA (4):
rhgA rhgB amtC amtB

Further genes annotated to more specific terms (1):
amtA

GO term: ammonium homeostasis
Any biological process involved in the maintenance of an internal steady state of ammonium.
Identifier: GO:0097272
Synonyms: ammonia homeostasis
Parent terms: is a inorganic ion homeostasis
Child terms with annotated genes: intracellular ammonium homeostasis (1)
